# RP11-549J18.1

Organism: Homo sapiens
Source: miEAA, NPInter mature

microRNAs (3):
hsa-miR-708-3p, hsa-miR-28-3p, hsa-miR-106a-3p
